Gene list: blastopore
Species: Caenorhabditis elegans
Database: WormEnrichr library Anatomy AutoRIF
Set type: genes linked to the term through PubMed papers that mention both

Genes (19):
- mab-3 (Protein male abnormal 3)
- gad-1 (Gastrulation defective protein 1)
- vab-1 (Ephrin receptor 1)
- che-14 (SSD domain-containing protein)
- mec-3 (Mechanosensory protein 3)
- lin-26 (Transcription factor lin-26)
- sdc-2 (Sex determination and dosage compensation protein sdc-2)
- unc-6 (Netrin unc-6)
- itr-1 (Inositol 1,4,5-trisphosphate receptor itr-1)
- mab-21 (Protein male abnormal 21)
- ced-9 (Apoptosis regulator ced-9)
- rib-1 (Exostosin-1 homolog)
- dlg-1 (Disks large homolog 1)
- ama-1 (DNA-directed RNA polymerase II subunit RPB1)
- lin-11 (Protein lin-11)
- ceh-10 (Homeobox protein ceh-10)
- wdr-48 (WD repeat-containing protein 48 homolog)
- rib-2 (Exostosin-like-3 homolog)
- xol-1 (XO lethal protein 1)
